Organism: Mus musculus
Source: miEAA, GO Annotations indirect mature

microRNAs (39):
- mmu-miR-467f
- mmu-miR-669f-3p
- mmu-miR-185-5p
- mmu-miR-466f-3p
- mmu-miR-3085-3p
- mmu-miR-223-3p
- mmu-miR-181a-5p
- mmu-miR-17-5p
- mmu-miR-301b-3p
- mmu-miR-124-3p
- mmu-miR-340-5p
- mmu-miR-136-5p
- mmu-miR-3110-5p
- mmu-miR-3473a
- mmu-miR-204-5p
- mmu-miR-5125
- mmu-miR-3064-5p
- mmu-miR-26a-5p
- mmu-miR-425-5p
- mmu-miR-129-2-3p
- mmu-miR-541-5p
- mmu-miR-330-5p
- mmu-miR-133a-3p
- mmu-miR-34b-5p
- mmu-miR-1a-3p
- mmu-miR-495-3p
- mmu-miR-568
- mmu-miR-1192
- mmu-miR-483-5p
- mmu-miR-31-5p
- mmu-miR-362-5p
- mmu-miR-24-3p
- mmu-miR-3065-5p
- mmu-miR-882
- mmu-miR-149-5p
- mmu-miR-15a-5p
- mmu-miR-1896
- mmu-miR-9-5p
- mmu-miR-129-1-3p

microRNA set: regulation of filopodium assembly (GO:0051489)
